muscle cell of abdominal 3 dorsal acute muscle 2
Drosophila melanogaster, FlyBase phenotype annotations (phenotypic class, or the anatomical structure affected)

Any muscle cell (FBbt:00005074) that is part of some abdominal 3 dorsal acute muscle 2 (FBbt:00058547).

Identifier: FBbt:00000731
Synonyms: A3 DA2 cell
Parent terms: is a muscle cell of A1-7 dorsal acute muscle 2; is a abdominal 3 dorsal acute muscle cell; part of abdominal 3 dorsal acute muscle 2

Genes whose perturbation gives this phenotype (1):
- numb (numb): numb<unspecified> PMID:9739121
